Organism: Mus musculus
Source: miEAA, NPInter mature

microRNAs (5):
mmu-miR-708-3p, mmu-miR-1936, mmu-miR-34c-3p, mmu-miR-599, mmu-miR-592-5p

microRNA set: 9930104L06Rik
